Compounds and their targets, Probes & Drugs
Organism: Homo sapiens

PD226990: ALDH1A1 (biochemical pActivity 4.4)
PD227659: ALDH1A1 (biochemical pActivity 4.4)
PD228410: ALDH1A1 (biochemical pActivity 4.4)
PD228636: ALDH1A1 (biochemical pActivity 4.4)
PD229114: ALDH1A1 (biochemical pActivity 4.4)
PD230471: ALDH1A1 (biochemical pActivity 4.4)
PD231462: ALDH1A1 (biochemical pActivity 4.4)
PD231860: ALDH1A1 (biochemical pActivity 4.4)
PD232156: ALDH1A1 (biochemical pActivity 4.4)
PD232588: ALDH1A1 (biochemical pActivity 4.4)
PD233667: ALDH1A1 (biochemical pActivity 4.4)
PD243289: ALDH1A1 (biochemical pActivity 4.4)
PD243191: ALDH1A1 (biochemical pActivity 4.4); ALOX15 (biochemical pActivity 4.8)
PD229711: ALDH1A1 (biochemical pActivity 4.4); AMPC (biochemical pActivity 4.05)
WAY-310879: ALDH1A1 (biochemical pActivity 4.4); AMPC (biochemical pActivity 4.45)
PD034335: ALDH1A1 (biochemical pActivity 4.4); AMPC (biochemical pActivity 5.2); KDM4E (biochemical pActivity 4.55)
PD227065: ALDH1A1 (biochemical pActivity 4.4); AMPC (biochemical pActivity 5.3)
PD233490: ALDH1A1 (biochemical pActivity 4.4); AMPC (biochemical pActivity 6.2); EIS (biochemical pActivity 5.66)
CLINDAMYCIN HYDROCHLORIDE: ALDH1A1 (biochemical pActivity 4.4); AMPC (biochemical pActivity 6.2); L3MBTL1 (biochemical pActivity 7.05)
Maleic hydrazide: ALDH1A1 (biochemical pActivity 4.4); AOC3 (biochemical pActivity 7.7)
PD227551: ALDH1A1 (biochemical pActivity 4.4); ATM (biochemical pActivity 4.65)
PD226297: ALDH1A1 (biochemical pActivity 4.4); CAPN2 (biochemical pActivity 5.44); MAPT (biochemical pActivity 4.6)
PD218113: ALDH1A1 (biochemical pActivity 4.4); CYP3A4 (biochemical pActivity 4.5)
PD159034: ALDH1A1 (biochemical pActivity 4.4); CYP3A4 (biochemical pActivity 5.7)
Docosahexaenoyl glycine: ALDH1A1 (biochemical pActivity 4.4); FAAH (cellular pActivity 5.07)
WAY-624734: ALDH1A1 (biochemical pActivity 4.4); FBA (biochemical pActivity 4.55)
ML348 Analog: ALDH1A1 (biochemical pActivity 4.4); FFP (biochemical pActivity 4.05)
WAY-297036: ALDH1A1 (biochemical pActivity 4.4); FTL (biochemical pActivity 4.5); RORC (biochemical pActivity 4.95)
PD229384: ALDH1A1 (biochemical pActivity 4.4); FTL (biochemical pActivity 4.55)
PD232585: ALDH1A1 (biochemical pActivity 4.4); FTL (biochemical pActivity 4.6)
PD021214: ALDH1A1 (biochemical pActivity 4.4); FTL (biochemical pActivity 4.85)
PD228232: ALDH1A1 (biochemical pActivity 4.4); FTL (biochemical pActivity 4.9)
PD148359: ALDH1A1 (biochemical pActivity 4.4); FTL (biochemical pActivity 4.95)
WAY-327525: ALDH1A1 (biochemical pActivity 4.4); GAA (biochemical pActivity 5.03); MAPT (biochemical pActivity 4.7)
PD227126: ALDH1A1 (biochemical pActivity 4.4); GFER (biochemical pActivity 6.78); FTL (biochemical pActivity 4.75)
WAY-329543: ALDH1A1 (biochemical pActivity 4.4); HPGD (biochemical pActivity 4.5)
Piperlotine C: ALDH1A1 (biochemical pActivity 4.4); HPGD (biochemical pActivity 4.55); KDM4E (biochemical pActivity 4.6)
CARBAZOLE: ALDH1A1 (biochemical pActivity 4.4); HSD17B10 (biochemical pActivity 4.5); GPR3 (cellular pActivity 5.12)
Arlacel 83: ALDH1A1 (biochemical pActivity 4.4); HSD17B10 (biochemical pActivity 4.5); REP (biochemical pActivity 5.64)
WAY-608333: ALDH1A1 (biochemical pActivity 4.4); HTT (biochemical pActivity 5.25)
